Organism: Mus musculus
Source: miEAA, miRTarBase mature

microRNAs (2):
mmu-miR-3572-3p, mmu-miR-1b-5p

microRNA set: Hoxd1
